GO term: brush border
Species: Danio rerio
Database: Gene Ontology annotations
Description: The dense covering of microvilli on the apical surface of an epithelial cell in tissues such as the intestine, kidney, and choroid plexus; the microvilli aid absorption by increasing the surface area of the cell.
Identifier: GO:0005903
Parent terms: is a cluster of actin-based cell projections; part of apical part of cell
Child terms with annotated genes: brush border membrane (6)
Aspect: cellular component
Evidence codes: IBA biological aspect of ancestor

Genes annotated directly (2):
- slc34a1a (solute carrier family 34 member 1a): is active in, IBA
- slc34a1b (solute carrier family 34 member 1b): is active in, IBA

Further genes annotated to more specific terms (6):
cybrd1 gna12b si:dkey-177p2.18 slc3a1 slc60a2b slc6a19a.2
